Organism: Homo sapiens
Source: miEAA, miRTarBase mature

microRNAs (5):
- hsa-miR-193b-3p
- hsa-miR-218-5p
- hsa-miR-27a-3p
- hsa-miR-421
- hsa-miR-484

microRNA set: RPS18
